Organism: Drosophila melanogaster
Source: Alliance of Genome Resources disease annotations
Evidence codes: IEA electronic annotation

Associated genes (3):
- Acox57D-d (acyl-Coenzyme A oxidase at 57D distal): implicated via orthology, IEA based on ACOX2 (Hsa)
- Acox57D-p (acyl-Coenzyme A oxidase at 57D proximal): implicated via orthology, IEA based on ACOX2 (Hsa)
- CG4586 (uncharacterized protein): implicated via orthology, IEA based on ACOX2 (Hsa)

Disease: congenital bile acid synthesis defect 6
A congenital bile acid synthesis defect characterized by increased liver enzymes, decreased cholesterol, and increased serum and urine levels of bile acid intermediates that has material basis in homozygous mutation in the ACOX2 gene on chromosome 3p14.
Identifier: DOID:0111067
Synonyms: CBAS6
Parent terms: is a congenital bile acid synthesis defect
